# CA3 field, right

Organism: Homo sapiens
Source: Harmonizome dataset Allen Brain Atlas Adult Human Brain Tissue Gene Expression Profiles
Set type: tissue
Association: gene-tissue associations by differential expression of gene across tissues
Measurement: gene expression by microarray

High expression (1639):
RNASEH1, RTN4RL2, VAMP2, AAK1, PEX26, DEAF1, PFN2, NKD2, PPARD, CYB5B, NAP1L2, CARM1, MINK1, SEMA6B, CACNG8, BCL9, SIPA1L3, ACP2, CDC42BPB, HUNK, SYN1, ZDHHC19, NRP1, KYAT3, CTRB2,
SLC25A22, RRP7A, YWHAEP5, SREBF2, ZFYVE27, EXOC4, FABP3, ARHGDIA, B3GAT2, TSLIG3A, ERLIN1, VPS13A, NNMT, PTPRS, APC, NKIRAS1, FLJ23867, ADRA1D, CFL1, VPS50, RNPS1P1, MAN1B1-DT, TTL, ZNF436, ST3GAL2,
SYNJ1, YWHAE, ADD2, LY6E, ZNF208, LYNX1, LONP2, AFF3, SCAF4, FURIN, BEX4, CHST12, NOS1AP, SMPD3, DMRTA1, TSPAN18, PRKN, FBXO21, LIPG, CHST11, PRKCG, MTCL3, ZNF428, SHISA6, GVINP1,
SLC67A2, AJAP1, NR4A3, CELSR3, CDKN2A-AS1, SNAP91, IQCJ, BCAS4, DCC, AP2B1, KRTAP4-8, RASL10B, OPCML, FGFR1OP2, NAPA, COQ2, GRIK5, PAPOLG, C1QBP, ING5, AHDC1, GAS2L3, DMXL2, GRIPAP1, AGAP2,
XYLT1, ARHGAP35, EFCC1, TRAF7, B3GALT5-AS1, CPNE6, CNTN1, SNAP25, LPCAT1, BASP1, ZNF676, CSNK1G1, SULF2, PREPL, CNTNAP1, RSPO3, PGAP4, OSR1, ATP1A3, LETM1, BRINP1, PIK3R2, B4GALNT3, MED15, KCNQ2,
PCDH1, BSN, TOR1A, ARL6, EFR3B, LDOC1, RASGRF1, FGF13, ANKRD33B, DPYSL4, PPP6R1, S1PR4, SCN8A, B4GALNT1, CHMP1A, GPATCH11, SHANK3, TMEM150C, SH3RF3, FOCAD, LOC441666, APP, TRPC2, CRMP1, TRHDE,
RAD23B, INTS1, FAM241A, GALNT17, YWHAB, HHIP-AS1, DPP6, CCDC43, KCNA3, HPCA, SDK1, ABHD12, XYLT2, TTC19, HNRNPKP3, ARHGAP39, RNF182, MYRF-AS1, KIT, NOLC1, SUSD4, TIPE3, WNK4, FAHD1, TG,
SIN3B, MMP17, PDK3, RNF157, ATP6V1E1, DAGLA, RAB8B, BIRC3, CDK5R1, NAPB, CMIP, CTBP1, SCN3B, ITGA4, TMEM181, B3GALT6, PRKCA, HMGCS1, PSKH2, NECTIN1, CACNA1I, EXT1, PRXL2A, PPP2R5C, EPHA4,
VTI1A, ORMDL3, UBAP2L, CNOT12, PCDHGC5, DLG2, USP12, KRTAP13-1, PUS7, EPS15, GRK3, TOMM34, STRN4, SYN2, RBM15B, CLINT1, SLC9A2, AFF2, LOC100132249, FNIP2, C1orf52, PPP2CB, HYCC1, MED12L, SCML2,
TANGO2, PLPBP, KPNA3, NRIP3, PPM1E, PTGS1, SOFU1, NCLN, ITPK1, NHSL1, LRRC4B, ARSB, LCN1, PTPN1, GFOD1, TMEM8B, NPTXR, NACC1, CELSR2, GALNT18, SCAF1, STIM2, PRKCE, SEH1L, FAM53C,
NT5DC3, PIP5K1C, FSCB, POM121B, ARHGEF6, IRS2, ROCK2, NCAM1-AS1, GNAZ, RAP2B, FAM149A, TTC3, TP53RK, LINC00654, LOC100288929, NOCT, GPATCH2L, ADH4, CACNA1E, SEMA5B, CHST1, SLC9A6, PARP8, MRPS17, RNF10,
BRSK1, VASH2, SLC17A7, SCNN1B, MAP2K4, FLJ22184, FOXD4L4, MED8, NOVA2, DGCR2, RECK, IMPA1, MAP4K3, SLC66A2, PCDH8, ATXN10, LIMD2, MR1, LRRN2, PRDM8, NECTIN3, CPNE4, MORC1, B3GAT1, ACTR2,
NEURL1B, CNIH2, SIGLEC15, ARL15, USP32P1, ZDHHC14, ACVR1, ITGA9, NR3C2, SOCS2, FAM174B, ERGIC1, PPP1R9B, CAMK2B, ASNS, CMTR1, UBE2E2, LINC00205, SPOCK1, GRIA1, LMTK3, LOC100132304, TBPL1, MEAK7, UXS1,
MXD3, PLAC8, ANO5, GRIK4, SEPTIN3, MYCNOS, SLC6A10PB, POMT1, AGK, EHBP1, B3GALT1, NCKAP1, AK5, REM2, HNF1B, COX8C, ZNF883, DUSP4, GINS2, PGBD5, CAPZB, SKP1, GPR45, RNPS1, APBA1,
LINC00158, LOC100130331, SLC22A7, SHMT2, MRC1, SYNPO, ENTPD6, MGAT3, DDI2, EIF4E3, SLC6A17, UBLCP1, EIF2B3, ADCY9, ATP6V0A1, MGC45800, FOXK2, PANK2, MAZ, CLMB, MAPK8IP3, TENM4, WASF1, PLPPR5, PPFIBP1,
NALF1, L1CAM, TWF2, AGPAT1, DNAJC5, CLSTN2, CSNK1G2, MRTFA, TEX2, CWF19L1, ACTG1P4, ZNRF4, UHMK1, CHERP, HOMER2, ARHGEF3, OLFML2B, DCTN5, ARID1B, MPPED2, RPTOR, CELF3, IDH3A, LSAMP, TACSTD2,
RELB, AKIRIN2, HCFC1, DENND1A, SUB1, NPTX1, LATS2, BBLN, CARMIL2, ANK2, STUM, SLITRK3, LOC652276, HMGCR, ZNF189, AHRR, NDFIP1, PPY2P, PLXNA4, PSPC1, JPH3, LINC01547, GDI1, DENND10, QSOX1,
KCNG2, MARS1, ZNF71, ARF1, PNO1, RAPGEFL1, TMEM95, WASL, WDR26, LINC00552, NCR1, GK3, IRF2BPL, IGSF9, KCNK6, WIPF3, NOP56P2, UTP4, PRICKLE2, DOCK9, S100P, LOC100294033, KLHL2, NLGN2, PKP2,
ACTB, SH3RF1, PCSK7, CASD1, ALPK1, MARK2, AVL9, MAPK8IP1, PTGR1, FKBP1A, ITM2B, NLGN1, TMT1B, GOLGA8O, LOC391722, KCNN1, ACSL4, ZC3H12D, ABI1, DNAAF9, SNX8, ZBTB45, HOXB7, EPN2, IL18R1,
SNAPC3, SLC24A3, TFR2, RNF151, CYSRT1, NDUFAF6, USB1, MIR22HG, PNMA8A, PCDH20, MTA3, RASSF5, SYNGAP1, LINC01521, PANK3, LOC401777, DYRK2, RIMBP2, NDUFB2-AS1, SHANK2, MYPOP, CIBAR1P2, NETO1, UBE2B, ADGRF5P1,
LMBRD2, TBC1D10B, ZNF469, CFL1P1, ELMO2, MAPK1, MLLT3, PVT1, STC2, TSPAN16, SV2B, RAB3D, RAB39A, ADGRL1, GRM7, TAS2R60, CACNB1, CT47A11, PTPRE, FBXL18, TMEM201, HS6ST3, KSR1, RAB3A, CDK14,
TAF5L, RTF1, TPRG1L, DOCK4, APLF, UBQLN2, ACVR1C, CCDC9, ASTL, SSX2B, CPLX2, AGAP3, GPR78, ARFGEF2, PELI1, MRPS27, AADACL3, LRP12, PTPA, WDR5, TSC22D1, CORO1C, PSMD13, TRAF5, VSTM1,
UBE2W, NAV1, MISO1, MYLK4, NEUROD6, CUL5, PTPRG, NF2, LINC03124, PHF14, GNAQ, HDGFL2, KCTD13, DNAJC6, ATP1A4, TBC1D24, LARS1, MRPL1, SLC12A5, BTBD9, NDUFAF7, PLPPR2, SKA3, TOP1MT, KIF3C,
SOCS7, QTMAN, BTNL9, SORT1, RFC5, PRRG3, PEAK1, RAB7A, USP14, MTMR1, BEX3, FKBP5, BPIFB3, PCDHA3, DNAJA3, MAD2L1BP, GEMIN8P4, DLG4, ZNF440, DPY19L3, LINC02693, RPUSD1, LMBR1, RHBDD2, DCDC1,
LEPROTL1, RFPL3S, LTV1, GHSR, MAGEE1, RNF185, ZNF548, TMSB4XP8, SMIM10L2B, MRGPRX4, IL27RA, GLRX, KRT71, RARRES1, ATP2B3, IL34, CABYR, PSD, EFNB3, NUTM2F, PRKCI, MAPRE3, ABCC1, RBM11, EPHA6,
COLEC10, NUP93, DRC9, CIB2, SACK1H, CCDC28A, PRKAG2, MRPL49, VPS9D1, KREMEN2, GRIA3, BLTP3B, NFXL1, EVPL, CCL17, CNKSR2, KAZALD1, CBFA2T2, KRT15, KCNN2, MBNL1, YWHAH, FZD1, GABRB3, NCOR2,
NRP2, B4GALT6, WDR47, TAB3, HAUS2, ZNF286A, LOC645181, SLC6A6, PYCR3, KSR2, KCNMB2, CELF4, PPP3CB, YWHAH-AS1, GUF1, TTC39C, MYH9, KHSRP, FGA, TENM3, NCEH1, SAA2, HS3ST4, GPD2, ZMAT3,
ARRB2, ZNF510, MROH6, SMCO3, NOP9, PPP1R13B, OR5T2, PGBDF, TOP1P2, GRID1, EPS15L1, LACTB, ATP6V1H, E2F3, SLC3A1, LARP1, C2CD2L, ZNF746, NPTN, CSNK1D, LINC-PINT, C8orf48, ZNF703, TMEM150B, PLEKHA2,
EGR1, LRFN5, ST6GALNAC5, HERC4, NLGN3, CTRB1, FAM182B, GOLGA8EP, ADGRA2, PLPPR4, GATAD2A, ATAD1, KRTAP22-1, LOC100129361, BMP7, RNF44, BHLHE22, KRTAP19-5, LOC729603, LEMD3, PRR23B, CSNK2A1, ACTR8, MEX3B, CD99P1,
SPEG, TTPAL, CAMK1, GOLGA8CP, TBC1D30, NMNAT3, BTN2A3P, MFSD12, RASL11A, TMEM63B, TRNT1, RALGPS2, TRIO, LRRC75A, LINC02907, KMT5A, TAOK2, VSTM2L, NCCRP1, CYFIP2, UBE2D1, SPRY1, KCNG3, PRKACA, SLC47A1,
GNAO1, NSF, PFDN6, EIF4G3, KLF12, PCDHB3, NEK2, ZNF101, ACTR3, SCAMP5, SANBR, FOXJ3, TNNI3, LOC100418883, MPZ, AP1G1, ODAM, SYT5, CHP1, TRIM49B, SAP130, BZW1, SPOUT1, WDR37, CCBE1,
PF4V1, ZNF69, PCLO, RYR2, BEST2, PNPLA3, CPT1C, FREM2, NR2F6, GRPR, PORCN, CEACAM21, SIGLEC6, C19orf12, CYP4F35P, ARHGEF17, YWHAG, CAPZA2, MARK4, RBFOX1, PPFIA3, FAM201B, MAFG, PCDHB2, CFAP107,
NBL1, ACVR1B, ZNF346, TTYH3, CHCHD6, C6orf15, ADRA2A, REP15, PDHA1, TEAD1, WARS1, PRCC, NUDT3, PABPC4, ERVV-1, XPO6, RWDD2A, LMAN2, CEMIP2, FYN, KNDC1, TNFRSF10B, USP6, PPP4R4, LOC389842,
ZDHHC24, KRT85, FERMT3, PALS2, GRIA2, GALNT2, ACADL, ZBTB20, TESC, TDRD9, SHISA7, DBN1, TPD52, SLC25A23, SRD5A1, MTMR12, REXO1, EPHB2, CACYBP, KCNJ6, NIN, CHPF, CAGE1, PPP1R11, XKRX,
GDPGP1, CDK17, CEP19, CCNC, OR10A4, ZWINT, RFPL4A, FAM95B1, RBBP4P1, RARA, CHIC1, SNPH, YWHAZ, YIPF4, OGFRL1, RFX1, PAX8-AS1, RITA1, EIF5A, ANKRD42, FAM193B, MUL1, LRRTM1, BRD4, CLIP3,
TMEM250, MNT, HUWE1, GUCY2GP, USP22, WWC1, RAB12, CFAP92, ARHGAP44, CDH16, TAP2, WDR1, MOB1B, KCNT2, SH3GL1, WBP11, LGI1, ZBTB2, ARHGEF11, KRTAP17-1, SEMA4B, CERS5, SNHG20, LOC391334, TCAF1,
CNRIP1, ANKRD20A7P, LINC03042, SLC25A16, AP3S1, HCG9, ANKRD20A8P, TM7SF2, UBXN2B, C7orf57, FAM171A1, ECD, STRN3, RBBP5, PTPRN, SAA1, PLAA, B3GNT4, HSPA4, CACNA2D3, FBXO34, LGALS8, NDUFA5, GTF2H1, NDUFA10,
NUFIP1, TMEM158, TRIM69, ACTR3B, MOCS3, TRPS1, BABAM2, VXN, OR2H2, FAM222B, LINC00319, RHOT1, EIF3CL, UBE2O, HOXC12, SAP30BP, NLGN4X, OR4D10, DUX4L15, AP2A1, VWA7, CSRNP3, ANKRD20A9P, NAV3, RAD18,
NUMBL, SLC34A2, KIAA0753, CHD3, PIP5K1A, RNF25, DCHS2, CST2, KCNIP2, IPO7, FEZF2, FAM151B, PES1, SPC25, QPCTL, SMIM10L2A, BBS5, GRIN2B, ABCE1, GCM1, PLK2, TFAP2C, JAKMIP1, CSH1, ZC3H3,
PCDHB13, ATL1, CNOT4, PRRC2B, NFE2L1, DGKZ, SLC43A2, NLGN4Y, PAQR9, OAS3, COLCA1, EBP, KCNQ5, TRPC4, MMD, FAM86C1P, SIRAL1, UBE3A, MRPL42P5, KDM2A, TSNAX, GIP, OR10A5, ANKRD20A5P, UBL4A,
RFK, MIPEP, WDTC1, LINC01120, SCGN, PPP2CA, DNAJB5, SCHIP1, PTPRO, FOXD4L3, PEDS1-UBE2V1, GMEB2, NFATC2IP, DEFB135, FZD7, ARL8B, GPR155, FBXO10, DLGAP4, TMEM86A, WDR7, PPY, PPP3R1, TMA16, PHLPP2,
VPS37B, RTN3, LRRC2, AP2M1, GDAP1, CPNE2, RAB3C, PGAM1P8, RAB40AL, HIGD2B, HEY1, NCALD, MUC1, STX6, FGFR4, OPA3, CHRNA1, ALKBH6, DMD, CD99L2, KCND1, SYT3, PGP, FMNL1, C16orf78,
LINC00471, CSMD2, LONRF1, TENM2, PRR14L, RAB11FIP2, ARHGAP11A, COPS9, KLF3-AS1, NOP58, DYNLRB1, FLT4, ARHGAP28, CCDC32, ZFAND3, DDA1, POLR1G, ERCC2, ERICH3, ATOSB, DOK3, ZNF75A, LOC441455, TRAF3, ALDH3A2,
PRLHR, NELL2, ZFHX2, PIERCE1, LOC340085, WNT10A, FAM86C2P, POLR2J, DNAL1, CCNY, BRD2, ZMAT2, GCAT, BMS1P4, THBD, ZFP1, OR51A7, CCAR2, BRD3OS, HSPH1, TLE3, RIPK2, SEPHS2, DBT, CCDC85B,
LRRC72, PCNX1, LSM12, SSTR3, FARSB, BEND4, PPME1, ELAPOR1, CYB5R5, SEC61B, ARL17B, ZBTB9, RTN4RL1, ANKRD20A3P, GDNF, HNRNPK, KMT2D, PIANP, PARVA, YARS1, APBA2, PLEKHM1, ATP6AP2, GTPBP4, SLC35E2B,
PA2G4, FAM78A, ELAVL2, S100A14, PPP2R5D, IP6K1, ARPC4, NTN3, DGKQ, FUT3, MOB3A, FAR2, RNF11, ACAD10, GTPBP10, TRAPPC14, SLC46A1, LOC728673, LOC400750, LOC441228, KCNA1, LINC01554, ZNF311, POLR2C, CALM3,
MGAT4C, TSPYL2, BNIP3, SLC4A8, EAF1, CDC40, HMGXB3, NEXMIF, EVPLL, LRRC10B, CNR1, NAMPT, DDX10P2, SDAD1, GPALPP1, ABHD16B, NECAP1, SRSF5, ANKRD11, ZNF580, ARC, NNT, TRAK1, SLC37A3, KCNAB1,
IFITM5, DUSP5P1, CLPTM1L, TRIM2, CBARP, PDZD4, LRRC57, IGKV1D-8, PYY2, LMX1A, F12, C3AR1, HAUS7, HOXD8, AMPH, LOC100130856, OR6M1, ATP5F1C, BHLHA15, ZNF324B, ZNF23, RLIMP3, WNT2, NAALADL2, CCND3,
NEUROG2, NTRK3, DR1, PRDM10-DT, PLA2G15, GJD3, FASTKD2, CEP83, INTS5, MAPRE2, CRYBB3, EPHA5, SGIP1, DCUN1D1, UBALD1, LARGE1, PRMT2IP, FLVCR1, NCDN, MIR7-3HG, LOC643923, PGRMC1, XRCC5, SCN4A, DDX49,
ELOVL4, SLIT1, FLJ38576, BAAT, KIAA0930, CHST5, CASZ1, WNT5A, TRIM35, MIR137HG, HTR7, TBCD, ZFP69B, ANKRD27, YTHDF3, GOLPH3, FKBP1B, SOS1, UCHL5, GPATCH2, TSPAN5, DCDC2B, RAPH1, BCL11A, VCF1,
EGR3, ACTR3BP2, FAM204A, CIB3, STXBP5, METTL1, OR52W1, TAC4, DEFB4A, TOR1AIP2, GRIP1, OTOP2, STRADB, HID1, IQSEC2, BCAP31, ST8SIA3, MAPK15, CATSPERZ, TEX56P, MEGF9, SH3BGR, APOA4, DUSP8, MARCHF10,
DRC5, ABHD6, DRG2, NIP7, C2CD4A, BIRC2, KLHL11, LIN7A, NSDHL, ATP2A2, CSNK2A3, ATXN7L2, EIF3B, ANAPC1P1, TMEM182, ADAP1, TMEM151A, C3orf22, MATR3, ARGLU1, NLRP11, TRIM61, PCNX3, RIMS1, RNF24,
SMARCA1, GIPR, TGFB2, RAB38, WAS, LOC646903, PSRC1, ATP8A1, SLC10A1, CEBPA, NFKBIZ, DTX3, HEATR5B, C5orf22, SHISA5, THY1, FREY1, CHRNB2, EGF, CENPO, STXBP1, SPTBN1, SLC30A2, FLOT2, LOC642852,
C16orf90, USF3, ECPAS, GALNT16, LUC7L, POMK, CNTNAP3, USP30-AS1, PLXNA3, NPRL3, IDO1, RUVBL1, ATP1B1, BICRA, PARD6G-AS1, CYTH3, ALDH8A1, INCA1, SPATA2L, IPO11, GAST, DMRTC1, AGMAT, SMAP1, DCAF4L2,
H1-6, GSC2, PDE4D, EXOC6, SLC1A1, CILP2, TECPR1, AAGAB, M6PR, UNC13A, S100A5, ARTN, HOPX, FAM238B, RIPPLY1, OR13C2, HMGA1, CPE, NAPG, TUT1, SERAC1, TNR, PRSS57, BPIFB2, GPR15LG,
GIT1, DHX34, SCOC, SYT1, ENO4, SUGP2, DUSP19, CXADRP3, CYP2D7, FAM181A, SNAI3-AS1, RYR3, TSC22D2, PTMS, JMJD4, FAM161B, OR2A14, ZNF354A, BOC, TSGA10IP, CADPS, LOC100128979, CORO2B, ASTN1, SPAST,
PLEKHN1, CAPRIN1, COL25A1, ARHGAP26, CDH11, APOL6, LOC79999, CABP2, GMCL2, SUFU, PRB4, DGKH, OLA1, BARX1, MAB21L3, ST14, NRN1, CACHD1, PALMD, ZNF837, LRRTM2, ZNF518B, ZNF763, LRRC15, PLAGL1,
GPR119, TMED6, GOLGA2P7, KCNK4, HELZ2, ROPN1L, ZNF615, SURF4, SLC6A10P, DENND6B, ZNF341, SCYL1, GML, ZNF37A, GOPC, ANKRD29, SLC25A45, FBLN1, ZNF639, TOGARAM1, PKP1, DUS3L, LASP1, POTEM, FOXH1,
LMO2, FHL1, ENY2, CABP7, NOBOX, ITFG1, NDRG3, PAPSS1, MANSC1, FCGRT, NF1, JAZF1, METTL2A, SLC38A7, TFG, POLR2A, OR13H1, GDF7, TTTY4B, ERN2, EXOC3, NOC4L, MARK1, HMHB1, ATP6V1B2,
MTHFR, PAX9, CCL16, TBC1D22A-AS1, CFAP97D1, EPHX1, TCERG1, IGFBP3, OR2A2, DDX10, TADA2B, PPP1R12A, CBX6, NSG2, DNAJC9, NEUROG3, TRUB1, PYY, NUTM2D, POMZP3, OBP2B, SLA, SLC16A2, KLHL30, MRPS33,
NPY2R, NKPD1, TMPPE, CFAP263, NNAT, KIAA1191, ADRA2B, MSLN, C4orf50, PTX3, TMOD2, GABRA5, PLA2G3, LGALS14, KDELR1, ARFGAP2, KLHL5, NEDD4L, KLK2, NSMF, TEKTL1, SSUH2, ATXN3L, UTP3, ADIG,
MEF2D, DSC2, SLC39A9, TJP3, COPS7B, ASB18, RGPD4, OR1J4, ZFAND5, ALDH5A1, CTPS1, LYRM9, KRTAP3-2, GPX5, ADAR, TANC1, LOC148709, AIRIM, CACTIN, TXLNA, XPNPEP2, RAB3GAP2, JADE3, LMCD1, MYH10,
DSTN, NRSN2, SLC49A4, SFMBT2, APOOL, KPNA1, ARHGEF4, ANP32D, TTLL10, TOLLIP, KLK4, CHMP7, MFHAS1, CLSPN, OR4C15, PIK3AP1, MGC16025, HSDL2-AS1, SUMO1, LINGO1, NRG3, GLOD4, RGS14, CHCHD3, LRRC27,
PCDHAC2, SPINK7, COL6A5, PBDC1, MAN1A1, PPP3R2, APC2, RPL34-DT, WFDC8, MESP2, GH1, MSTO1, ELOA3P, FOXI3, GMNC, CISH, ZNF728, GPR39, DDX19A, ASB16-AS1, GRAMD1B, SARAF, ELP3, KRT14, LCE5A,
TOP1P1, OR52E8, NEUROD2, SGPP1, TMC5, CSHL1, ADORA2A, SPANXA2-OT1, MTOR, LSMEM2, MCCD1, FAM186B, EIF4BP3, MAMSTR, HTR4, CINP, ATP2B1, CALM2, ABCG8, MTMR9, KIAA0319, TMEM119, SH3PXD2B, UBE2I, DAP,
WBP2, TZMP1, GATA6, TSHB, SLC35F5, LINC01590, ZNF277, ROGDI, ITIH6, BBS7, PERM1, ZBTB7C-AS2, DIS3L2, IDS
